# negative regulation of interferon-beta production (GO:0032688)

Organism: Homo sapiens
Source: miEAA, GO Annotations indirect mature

microRNAs (436):
hsa-let-7c-3p, hsa-miR-101-3p, hsa-miR-103a-3p, hsa-miR-106a-5p, hsa-miR-106b-5p, hsa-miR-107, hsa-miR-1208, hsa-miR-122-5p, hsa-miR-1224-3p, hsa-miR-1225-3p, hsa-miR-1225-5p, hsa-miR-1227-3p, hsa-miR-1229-5p, hsa-miR-1233-3p, hsa-miR-1238-5p, hsa-miR-124-3p, hsa-miR-1245a, hsa-miR-1247-3p, hsa-miR-1250-3p, hsa-miR-1251-3p, hsa-miR-1251-5p, hsa-miR-1252-3p, hsa-miR-1257, hsa-miR-1260a, hsa-miR-1260b,
hsa-miR-1262, hsa-miR-1264, hsa-miR-1272, hsa-miR-1273h-3p, hsa-miR-1273h-5p, hsa-miR-1279, hsa-miR-1281, hsa-miR-1287-3p, hsa-miR-129-5p, hsa-miR-1293, hsa-miR-1295b-5p, hsa-miR-1299, hsa-miR-1304-3p, hsa-miR-1304-5p, hsa-miR-130a-3p, hsa-miR-130b-3p, hsa-miR-1323, hsa-miR-1343-5p, hsa-miR-135a-3p, hsa-miR-136-3p, hsa-miR-138-1-3p, hsa-miR-139-3p, hsa-miR-140-5p, hsa-miR-141-5p, hsa-miR-142-5p,
hsa-miR-143-3p, hsa-miR-144-3p, hsa-miR-145-5p, hsa-miR-1468-3p, hsa-miR-146b-3p, hsa-miR-1470, hsa-miR-149-3p, hsa-miR-150-5p, hsa-miR-153-3p, hsa-miR-155-5p, hsa-miR-15a-5p, hsa-miR-15b-5p, hsa-miR-16-5p, hsa-miR-17-3p, hsa-miR-17-5p, hsa-miR-183-5p, hsa-miR-186-5p, hsa-miR-188-5p, hsa-miR-1909-5p, hsa-miR-190a-3p, hsa-miR-1912-3p, hsa-miR-1915-3p, hsa-miR-193a-3p, hsa-miR-193b-3p, hsa-miR-193b-5p,
hsa-miR-195-5p, hsa-miR-197-3p, hsa-miR-1976, hsa-miR-19a-3p, hsa-miR-19b-3p, hsa-miR-202-5p, hsa-miR-203b-5p, hsa-miR-204-3p, hsa-miR-205-5p, hsa-miR-2054, hsa-miR-20a-5p, hsa-miR-21-5p, hsa-miR-2115-5p, hsa-miR-2116-3p, hsa-miR-215-3p, hsa-miR-218-2-3p, hsa-miR-219a-1-3p, hsa-miR-219a-2-3p, hsa-miR-221-3p, hsa-miR-2276-3p, hsa-miR-2276-5p, hsa-miR-2355-5p, hsa-miR-2467-3p, hsa-miR-2467-5p, hsa-miR-25-3p,
hsa-miR-26b-5p, hsa-miR-27b-5p, hsa-miR-29a-3p, hsa-miR-29b-3p, hsa-miR-29c-3p, hsa-miR-300, hsa-miR-301a-3p, hsa-miR-301b-3p, hsa-miR-302b-5p, hsa-miR-3064-3p, hsa-miR-3065-3p, hsa-miR-30a-3p, hsa-miR-30b-3p, hsa-miR-30c-1-3p, hsa-miR-30c-2-3p, hsa-miR-30d-3p, hsa-miR-30e-3p, hsa-miR-31-5p, hsa-miR-3121-3p, hsa-miR-3121-5p, hsa-miR-3122, hsa-miR-3130-5p, hsa-miR-3133, hsa-miR-3135b, hsa-miR-3150a-3p,
hsa-miR-3155a, hsa-miR-3155b, hsa-miR-3163, hsa-miR-3165, hsa-miR-3173-5p, hsa-miR-3175, hsa-miR-3177-5p, hsa-miR-3188, hsa-miR-3190-5p, hsa-miR-3192-5p, hsa-miR-32-5p, hsa-miR-323a-5p, hsa-miR-329-3p, hsa-miR-329-5p, hsa-miR-331-3p, hsa-miR-331-5p, hsa-miR-335-3p, hsa-miR-337-3p, hsa-miR-338-5p, hsa-miR-340-3p, hsa-miR-340-5p, hsa-miR-34a-5p, hsa-miR-34b-3p, hsa-miR-34c-3p, hsa-miR-34c-5p,
hsa-miR-3611, hsa-miR-3613-3p, hsa-miR-3613-5p, hsa-miR-362-3p, hsa-miR-363-3p, hsa-miR-363-5p, hsa-miR-3650, hsa-miR-3652, hsa-miR-365a-3p, hsa-miR-365b-3p, hsa-miR-3662, hsa-miR-3664-5p, hsa-miR-3666, hsa-miR-367-3p, hsa-miR-3675-3p, hsa-miR-3678-3p, hsa-miR-3679-3p, hsa-miR-3680-3p, hsa-miR-3686, hsa-miR-3688-3p, hsa-miR-3689a-3p, hsa-miR-3689b-3p, hsa-miR-3689c, hsa-miR-3689d, hsa-miR-371b-3p,
hsa-miR-374b-3p, hsa-miR-377-3p, hsa-miR-378a-3p, hsa-miR-378a-5p, hsa-miR-378b, hsa-miR-378c, hsa-miR-378d, hsa-miR-378e, hsa-miR-378f, hsa-miR-378h, hsa-miR-378i, hsa-miR-380-3p, hsa-miR-381-3p, hsa-miR-382-3p, hsa-miR-3913-5p, hsa-miR-3922-5p, hsa-miR-3926, hsa-miR-3927-5p, hsa-miR-3929, hsa-miR-3941, hsa-miR-3943, hsa-miR-3975, hsa-miR-3976, hsa-miR-422a, hsa-miR-424-5p,
hsa-miR-4259, hsa-miR-4261, hsa-miR-4279, hsa-miR-4286, hsa-miR-4289, hsa-miR-4293, hsa-miR-4294, hsa-miR-4295, hsa-miR-431-5p, hsa-miR-4314, hsa-miR-4323, hsa-miR-4326, hsa-miR-4430, hsa-miR-4433a-5p, hsa-miR-4446-5p, hsa-miR-4460, hsa-miR-4469, hsa-miR-4478, hsa-miR-4482-5p, hsa-miR-4483, hsa-miR-4485-5p, hsa-miR-4496, hsa-miR-4509, hsa-miR-450a-1-3p, hsa-miR-450b-5p,
hsa-miR-4522, hsa-miR-4524a-3p, hsa-miR-4524a-5p, hsa-miR-4524b-3p, hsa-miR-4524b-5p, hsa-miR-4536-5p, hsa-miR-454-3p, hsa-miR-4540, hsa-miR-455-3p, hsa-miR-455-5p, hsa-miR-4638-3p, hsa-miR-4639-3p, hsa-miR-4643, hsa-miR-4646-5p, hsa-miR-4649-3p, hsa-miR-4658, hsa-miR-466, hsa-miR-4667-3p, hsa-miR-4667-5p, hsa-miR-4672, hsa-miR-4678, hsa-miR-4684-5p, hsa-miR-4695-3p, hsa-miR-4700-5p, hsa-miR-4701-3p,
hsa-miR-4708-5p, hsa-miR-4709-5p, hsa-miR-4711-3p, hsa-miR-4713-5p, hsa-miR-4716-5p, hsa-miR-4717-3p, hsa-miR-4722-3p, hsa-miR-4728-5p, hsa-miR-4729, hsa-miR-4742-3p, hsa-miR-4744, hsa-miR-4746-3p, hsa-miR-4753-5p, hsa-miR-4758-5p, hsa-miR-4770, hsa-miR-4775, hsa-miR-4778-5p, hsa-miR-4782-5p, hsa-miR-4786-5p, hsa-miR-4789-3p, hsa-miR-4789-5p, hsa-miR-4795-3p, hsa-miR-4802-3p, hsa-miR-484, hsa-miR-485-5p,
hsa-miR-487a-3p, hsa-miR-491-3p, hsa-miR-497-5p, hsa-miR-5007-3p, hsa-miR-500a-5p, hsa-miR-500b-3p, hsa-miR-501-5p, hsa-miR-5011-5p, hsa-miR-503-3p, hsa-miR-503-5p, hsa-miR-504-3p, hsa-miR-507, hsa-miR-511-5p, hsa-miR-516b-5p, hsa-miR-518a-5p, hsa-miR-520d-5p, hsa-miR-524-5p, hsa-miR-527, hsa-miR-532-3p, hsa-miR-539-3p, hsa-miR-543, hsa-miR-545-5p, hsa-miR-548aj-5p, hsa-miR-548aw, hsa-miR-548az-5p,
hsa-miR-548c-3p, hsa-miR-548f-5p, hsa-miR-548g-5p, hsa-miR-548n, hsa-miR-548o-3p, hsa-miR-548s, hsa-miR-548t-5p, hsa-miR-548x-5p, hsa-miR-551b-5p, hsa-miR-557, hsa-miR-5582-3p, hsa-miR-5584-5p, hsa-miR-5588-3p, hsa-miR-5590-3p, hsa-miR-561-5p, hsa-miR-568, hsa-miR-5682, hsa-miR-5684, hsa-miR-5689, hsa-miR-5696, hsa-miR-5700, hsa-miR-5706, hsa-miR-571, hsa-miR-582-5p, hsa-miR-584-5p,
hsa-miR-585-5p, hsa-miR-586, hsa-miR-593-3p, hsa-miR-603, hsa-miR-6088, hsa-miR-615-3p, hsa-miR-619-5p, hsa-miR-622, hsa-miR-630, hsa-miR-642a-5p, hsa-miR-646, hsa-miR-6499-3p, hsa-miR-6504-3p, hsa-miR-6506-5p, hsa-miR-6507-5p, hsa-miR-6509-5p, hsa-miR-651-3p, hsa-miR-6513-5p, hsa-miR-6515-3p, hsa-miR-6516-5p, hsa-miR-656-3p, hsa-miR-665, hsa-miR-6718-5p, hsa-miR-6727-3p, hsa-miR-6731-3p,
hsa-miR-6731-5p, hsa-miR-6736-5p, hsa-miR-6741-5p, hsa-miR-6745, hsa-miR-6747-3p, hsa-miR-6749-3p, hsa-miR-6750-5p, hsa-miR-6756-5p, hsa-miR-676-5p, hsa-miR-6760-3p, hsa-miR-6763-5p, hsa-miR-6764-5p, hsa-miR-6765-5p, hsa-miR-6766-5p, hsa-miR-6769a-3p, hsa-miR-6771-3p, hsa-miR-6773-3p, hsa-miR-6777-3p, hsa-miR-6778-3p, hsa-miR-6779-5p, hsa-miR-6780a-5p, hsa-miR-6783-5p, hsa-miR-6785-5p, hsa-miR-6787-3p, hsa-miR-6788-5p,
hsa-miR-6790-5p, hsa-miR-6793-3p, hsa-miR-6794-3p, hsa-miR-6799-3p, hsa-miR-6799-5p, hsa-miR-6807-5p, hsa-miR-6817-3p, hsa-miR-6822-5p, hsa-miR-6825-5p, hsa-miR-6827-3p, hsa-miR-6830-3p, hsa-miR-6838-3p, hsa-miR-6838-5p, hsa-miR-6840-5p, hsa-miR-6849-3p, hsa-miR-6851-5p, hsa-miR-6866-3p, hsa-miR-6870-3p, hsa-miR-6873-3p, hsa-miR-6878-5p, hsa-miR-6879-3p, hsa-miR-6880-5p, hsa-miR-6883-5p, hsa-miR-6884-5p, hsa-miR-6887-3p,
hsa-miR-6890-3p, hsa-miR-6892-3p, hsa-miR-6894-5p, hsa-miR-6895-3p, hsa-miR-7-1-3p, hsa-miR-7-2-3p, hsa-miR-7-5p, hsa-miR-7106-5p, hsa-miR-7110-3p, hsa-miR-7154-3p, hsa-miR-7160-5p, hsa-miR-758-5p, hsa-miR-765, hsa-miR-766-5p, hsa-miR-767-5p, hsa-miR-769-3p, hsa-miR-7847-3p, hsa-miR-7976, hsa-miR-7977, hsa-miR-8066, hsa-miR-8071, hsa-miR-8085, hsa-miR-8089, hsa-miR-8485, hsa-miR-874-3p,
hsa-miR-876-3p, hsa-miR-877-3p, hsa-miR-887-5p, hsa-miR-892b, hsa-miR-924, hsa-miR-92a-3p, hsa-miR-92b-3p, hsa-miR-93-5p, hsa-miR-939-5p, hsa-miR-95-5p, hsa-miR-98-5p
